Organism: Homo sapiens
Source: Harmonizome dataset Pathway Commons Protein-Protein Interactions
Set type: interacting protein
Association: protein-protein associations from low-throughput or high-throughput protein-protein interaction data
Measurement: association by data aggregation

Genes (1332):
AAK1, AAMP, AARS1, ABCD1, ABL1, ACACA, ACADM, ACAT1, ACLY, ACO1, ACOT8, ACOX1, ACTA2, ACTB, ACTBL2, ACTC1, ACTG1, ACTG2, ACTN1, ACTN2, ACTN3, ACTN4, ACTR1A, ADIPOR1, ADK,
ADNP, AFAP1, AFG3L2, AGL, AGO1, AGO2, AGO3, AGPAT5, AHCY, AHNAK, AHSA1, AIFM1, AIMP1, AKAP8, ALAD, ALB, ALDH18A1, ALDH1B1, ALDH1L2, ALDH2, ALDH3A2, ALDH9A1, ALDOC, ALYREF, AMPD1,
ANAPC1, ANAPC10, ANK2, ANKFY1, ANXA1, ANXA2, ANXA4, ANXA7, AP1B1, AP2A1, AP2B1, AP3B1, AP3D1, APEH, APOBEC3B, ARCN1, ARF1, ARG1, ARHGAP21, ARHGAP4, ARHGEF2, ARHGEF6, ARHGEF7, ARL1, ARL8B,
ARPC5L, ARR3, ARRB1, ARRB2, ASF1A, ASH2L, ATAD1, ATAD3A, ATAD3C, ATG16L1, ATG3, ATG4A, ATG4B, ATG7, ATL3, ATP1A1, ATP1A2, ATP1A3, ATP1A4, ATP2A1, ATP2A2, ATP2A3, ATP2B1, ATP2B2, ATP2B3,
ATP2B4, ATP4A, ATP5F1A, ATP5F1B, ATP5F1C, ATP5MF, ATP5MG, ATP5PO, ATP6V1A, ATP6V1B2, ATP6V1G2, ATP6V1H, ATXN10, AURKA, AZGP1, BABAM2, BACH1, BAG4, BAG6, BCAR3, BCAS2, BCKDHA, BCL2L2-PABPN1, BCL7C, BCLAF1,
BEND3, BEND5, BET1, BOLA2, BRIX1, BUB3, BZW2, C18orf32, C1orf35, C1QBP, C8orf33, CAD, CALM1, CALML5, CALR, CAMK2D, CAMSAP3, CAND1, CANX, CAP1, CAPN1, CAPN2, CAPZA1, CAPZA2, CAPZB,
CARD9, CARM1, CARS1, CAT, CAVIN1, CAVIN3, CBFB, CBR3, CBS, CCDC59, CCT2, CCT3, CCT4, CCT5, CCT6A, CCT7, CCT8, CDC23, CDC37, CDC42, CDC5L, CDK13, CDK2, CDK3, CDK4,
CDK7, CDSN, CDYL, CELF2, CEP55, CFL1, CHAF1A, CHAMP1, CHCHD3, CHD4, CHI3L1, CHTOP, CHUK, CIRBP, CIZ1, CKAP4, CKB, CLASP1, CLGN, CLIC1, CLINT1, CLNS1A, CLTA, CLTB, CLTC,
CLTCL1, CNN3, CNOT10, CNOT11, CNOT12, CNOT3, COA5, COA6, COL1A1, COLGALT1, COPA, COPB1, COPB2, COPE, COPG1, COPG2, COPRS, COPS5, CORO1C, CORO7, COX5B, COXFA4, CPAP, CPNE1, CPSF1,
CPSF6, CPT1A, CRKL, CS, CSDE1, CSE1L, CSNK1A1L, CSNK2A1, CSNK2A2, CSTA, CSTB, CSTF3, CTNNA1, CTNND1, CTPS2, CTSA, CTSD, CTTN, CUL1, CUL2, CUL3, CUL4A, CUL4B, CUL5, CUL9,
CWC22, CYC1, CYFIP1, CYFIP2, CYP2C8, CYP4Z2P, CYRIA, CYRIB, DAP3, DARS1, DAZAP1, DBN1, DCD, DCTN2, DCTPP1, DDB1, DDOST, DDX1, DDX17, DDX20, DDX21, DDX24, DDX27, DDX3X, DDX41,
DDX5, DENND3, DES, DFFA, DGAT2L7P, DGKE, DGKZ, DHCR24, DHCR7, DHX15, DHX30, DHX36, DHX57, DHX8, DHX9, DKC1, DLAT, DLD, DLST, DNAAF4, DNAJA1, DNAJA2, DNAJB1, DNAJB11, DNAJB12,
DNAJC10, DNAJC7, DNAJC9, DNM1, DNM1L, DNM2, DNM3, DOCK7, DOCK8, DOK1, DOK7, DPF2, DPYSL2, DSC2, DSG1, DSG4, DSP, DUT, DYNC1H1, DYNC1I2, DYNC1LI1, DYNC1LI2, DYNLL2, EBNA1BP2, ECH1,
ECPAS, ECSIT, EEF1A1, EEF1A2, EEF1B2, EEF1D, EEF1G, EEF2, EFTUD2, EIF2AK2, EIF2AK4, EIF3B, EIF3D, EIF3F, EIF3H, EIF4A1, EIF4A2, EIF4B, EIF4G1, EIF4G3, EIF5A, EIF5A2, EIF6, ELAVL1, ELMO2,
ENO1, ENO2, EP400, EPDR1, EPPK1, EPRS1, ERBIN, ERC1, ERGIC3, ERH, ERLIN1, ERLIN2, ESS2, ESYT1, ESYT2, ETV3, EWSR1, EXOC5, EXOSC1, EXOSC10, EXOSC2, EXOSC3, EXOSC4, EXOSC9, EZR,
F7, F8, FAF2, FAM107A, FAM91A1, FAR1, FASN, FAU, FBL, FBXO6, FDFT1, FHL2, FIP1L1, FIS1, FKBP8, FLCN, FLG, FLG2, FLNA, FLNB, FLNC, FLYWCH1, FN1, FNIP1, FOSL1,
FOXK1, FOXK2, FOXP1, FTO, FTSJ3, FUS, FYCO1, G3BP1, G3BP2, GABARAP, GABARAPL1, GABARAPL2, GALK1, GANAB, GAPDH, GAR1, GARS1, GART, GATAD2A, GATAD2B, GCN1, GFAP, GFPT1, GFPT2, GGH,
GINS3, GIPC1, GLA, GLO1, GM2A, GMDS, GMPPA, GMPS, GNA12, GNA13, GNAI2, GNAI3, GNAL, GNAO1, GNAS, GNAT3, GNL3, GNL3L, GPC4, GPC6, GPI, GRB2, GRK2, GRK3, GRSF1,
GRWD1, GSN, GSTP1, GTF2I, GTF3C3, GTPBP4, GTSE1, GUCY2F, GYG1, GYS1, H1-0, H1-1, H1-10, H1-2, H1-3, H2AC21, H2AC4, H2AZ2, H2BC13, H2BC17, H2BC21, H4C6, HACD3, HADHA, HADHB,
HARS1, HAT1, HDAC2, HEATR3, HERC2, HEY1, HIKESHI, HLA-B, HLA-C, HMGB1, HMMR, HNRNPA0, HNRNPA1, HNRNPA2B1, HNRNPA3, HNRNPAB, HNRNPC, HNRNPCL1, HNRNPD, HNRNPDL, HNRNPF, HNRNPH1, HNRNPH2, HNRNPH3, HNRNPK,
HNRNPL, HNRNPM, HNRNPR, HNRNPU, HNRNPUL1, HNRNPUL2, HOXA9, HOXB9, HOXC8, HOXC9, HP1BP3, HPRT1, HSD17B10, HSD17B4, HSDL2, HSP90AA1, HSP90AA2P, HSP90AA4P, HSP90AB1, HSP90AB2P, HSP90AB4P, HSP90B1, HSPA1B, HSPA1L, HSPA4,
HSPA4L, HSPA5, HSPA6, HSPA7, HSPA8, HSPA9, HSPB1, HSPD1, HSPE1, HSPH1, HTATSF1, HUWE1, HYOU1, IARS1, IDH1, IDH2, IER3IP1, IGF2BP1, IGF2BP2, IGF2BP3, IGHG2, IGHM, IGKV1-5, IKBIP, IKBKB,
IKBKE, IKBKG, ILF2, ILF3, ILKAP, IMMT, IMPDH2, INTS12, IPO5, IPO7, IPO8, IPO9, IQCB1, IQGAP2, IQSEC1, IRF2BPL, IRGQ, IRS4, ITGB2, JUP, KARS1, KBTBD6, KCNAB1, KCNH2, KCTD12,
KEAP1, KHDRBS1, KHSRP, KIF5A, KIF5B, KIF5C, KIFC1, KLC1, KLF16, KLHL12, KPNA2, KPNB1, KRT1, KRT10, KRT13, KRT14, KRT16, KRT17, KRT2, KRT24, KRT27, KRT3, KRT31, KRT33B, KRT35,
KRT4, KRT5, KRT6A, KRT6B, KRT6C, KRT71, KRT75, KRT76, KRT77, KRT78, KRT80, KRT82, KRT85, KRT9, KTN1, KYAT3, LANCL1, LARP1, LARS1, LBR, LCP1, LDHA, LDHB, LENG1, LEO1,
LETM2, LGALS1, LGALS3BP, LGALS7B, LGMN, LIMA1, LIN7A, LLGL1, LMAN2, LMNA, LPCAT1, LPCAT2, LRPPRC, LRRC15, LRRC47, LRRC8C, LSM14A, LSM2, LTV1, LUC7L2, LYAR, M6PR, MAP1A, MAP1B, MAP1LC3A,
MAP1LC3B, MAP1S, MAP4, MAP7D1, MAP7D2, MAPK1, MARCKS, MARK2, MARS1, MAT2A, MATR3, MAX, MAZ, MCCC2, MCM2, MCM3, MCM4, MCM5, MCM6, MDH2, MED30, MED8, MIF, MKI67, MMP2,
MOB1A, MOGS, MOV10, MPP2, MRPL53, MRPS11, MRPS14, MRPS22, MSANTD4, MSH2, MSH6, MSX1, MTA2, MTAP, MTHFD1, MTHFD1L, MTPN, MTREX, MYBBP1A, MYC, MYCBP2, MYH10, MYH9, MYL12A, MYL6,
MYO1B, MYO1C, MYO1E, MYO1F, MZT2B, NAA10, NABP2, NACA, NAP1L1, NAP1L4, NBR1, NCAPG, NCBP1, NCKAP1L, NCOA5, NCOA7, NCOR1, NCSTN, NDUFAF3, NDUFS1, NDUFS2, NEDD4, NEDD8, NEFM, NEK1,
NEK9, NFKB1, NIBAN1, NIF3L1, NIP7, NIPSNAP1, NIPSNAP2, NKRF, NKTR, NME1, NOC3L, NOLC1, NOM1, NOMO1, NONO, NOP10, NOP2, NOP56, NPM1, NRDC, NRF1, NSF, NSMAF, NUCLEOLIN, NUDT1,
NUDT16L1, NUDT21, NUP155, NUP210, NUP214, NUP50, NUP88, NUP93, NXF1, OAT, OGDH, OGDHL, OLA1, OPA1, OPLAH, OTULINL, P3H1, P4HB, PABPC1, PABPC3, PABPC4, PABPN1, PACS1, PAICS, PAIP2,
PAPSS1, PCBD1, PCBP1, PCBP2, PCMT1, PCNA, PDCD6, PDCD6IP, PDCD7, PDHA1, PDHB, PDIA3, PDIA6, PDLIM7, PDXK, PEBP1, PEF1, PFKFB3, PFKL, PFKP, PFN1, PFN2, PGAM2, PGK1, PHB1,
PHB2, PHGDH, PHLDB2, PINX1, PIP, PKM, PKP1, PLAA, PLEC, PLIN3, PLOD1, PLOD3, PLRG1, PLS1, PLS3, POF1B, POFUT2, POLD1, POLR1A, POLR1B, POLR1C, POLR1F, POLR2A, POLR2E, POLR3D,
POTEKP, PPA1, PPA2, PPIA, PPIL1, PPM1A, PPM1B, PPP1CA, PPP1CB, PPP1CC, PPP1R12A, PPP2CA, PPP2CB, PPP2R1A, PPP2R2A, PPP2R2B, PPP3CB, PPP5C, PPT1, PRC1, PRDX1, PRDX2, PRDX3, PRDX4, PRDX6,
PRH2, PRKAA1, PRKAB1, PRKACA, PRKACB, PRKAG1, PRKAR2A, PRKCA, PRKCD, PRKCI, PRKCZ, PRKDC, PRMT1, PRMT5, PRPF19, PRPF31, PRPF38B, PRPF39, PRPF6, PRPF8, PRPH, PRR4, PRRC2C, PSMA3, PSMA6,
PSMB1, PSMB2, PSMB5, PSMC3, PSMC4, PSMC5, PSMC6, PSMD1, PSMD11, PSMD12, PSMD13, PSMD14, PSMD2, PSMD3, PSMD6, PSMD7, PSME3, PSPC1, PTBP1, PTBP3, PTK2B, PUF60, PURA, PWP1, PWP2,
PYGL, QARS, QPCT, QPCTL, RAB10, RAB11FIP5, RAB15, RAB1A, RAB23, RAB33B, RAB39A, RAB3GAP2, RAB7A, RAB8B, RABAC1, RAC3, RAD21, RAE1, RAN, RANBP2, RANBP6, RANGAP1, RARS1, RASSF1, RASSF5,
RBBP4, RBBP6, RBFOX2, RBM10, RBM12B, RBM14, RBM15, RBM15B, RBM22, RBM28, RBM3, RBM34, RBM39, RBM4B, RBMS2, RBMX, RBMXL2, RBPJ, RCBTB1, RCC2, RCN1, RCN2, RDX, RER1, RFC1,
RFC2, RFC4, RFC5, RIF1, RNF130, RNF168, RNF169, RNF4, RNH1, RNMT, RNPC3, RNPEP, RNPS1, RO60, RPF2, RPL10, RPL10A, RPL10L, RPL11, RPL12, RPL13, RPL13A, RPL14, RPL15, RPL18,
RPL18A, RPL19, RPL21, RPL22, RPL23, RPL23A, RPL24, RPL26L1, RPL27, RPL28, RPL3, RPL30, RPL31, RPL34, RPL35A, RPL36, RPL37A, RPL38, RPL4, RPL5, RPL6, RPL7, RPL7A, RPL7L1, RPL8,
RPLP0, RPLP1, RPLP2, RPN1, RPN2, RPRD1A, RPS10, RPS11, RPS13, RPS14, RPS15A, RPS16, RPS17, RPS18, RPS19, RPS19BP1, RPS2, RPS20, RPS23, RPS24, RPS25, RPS27, RPS27L, RPS28, RPS3,
RPS3A, RPS4X, RPS5, RPS6, RPS6KA1, RPS6KA2, RPS6KA3, RPS7, RPS8, RPS9, RPTN, RRM1, RRP1, RRS1, RSL1D1, RTCB, RTRAF, RUNX1, RUVBL1, RUVBL2, S100A11, S100A16, S100A8, S100A9, SACK1D,
SAFB, SAFB2, SAG, SAMHD1, SART3, SCAMP3, SCCPDH, SCFD2, SCYL1, SCYL2, SDC3, SDF2L1, SDHA, SDHB, SEC16A, SEC23A, SEC23B, SEC24A, SEC24B, SEC24C, SEC61A1, SEC63, SEPTIN9, SERBP1, SERPINB13,
SERPINB2, SERPINB3, SERPINB4, SERPINB8, SERPINE1, SERPINH1, SET, SF3A1, SF3B1, SF3B2, SF3B3, SF3B4, SF3B5, SFN, SFPQ, SFXN3, SH3BP1, SH3BP4, SHMT1, SIN3A, SKA3, SLC16A1, SLC1A5, SLC25A12, SLC25A13,
SLC25A24, SLC25A3, SLC25A5, SLC25A6, SLC3A2, SLC7A5, SLK, SMARCA4, SMARCA5, SMARCB1, SMARCC1, SMARCC2, SMC1A, SMC4, SMTN, SNAP29, SNRNP200, SNRNP27, SNRNP35, SNRNP70, SNRPA, SNRPB, SNRPC, SNRPD1, SNRPD2,
SNRPD3, SNRPE, SNRPF, SNRPG, SNX3, SPIN1, SPIN3, SPINDOC, SPTAN1, SPTBN1, SQOR, SQSTM1, SRI, SRP14, SRP19, SRP9, SRPRA, SRPX, SRRM2, SRRT, SRSF1, SRSF10, SRSF11, SRSF2, SRSF3,
SRSF4, SRSF5, SRSF7, SRSF9, SSB, SSBP1, SSR1, SSR4, SSRP1, STAT3, STBD1, STIP1, STK3, STK38, STK4, STRAP, STRBP, STXBP2, SUMO1, SUMO2, SUMO3, SUN2, SUPT16H, SURF4, SYNCRIP,
TAB1, TAF15, TAGLN2, TARDBP, TARS1, TBC1D15, TBC1D2B, TCF12, TCOF1, TCP1, TECR, TEFM, TENM3, TERF2, TEX10, TF, TFAM, TFCP2, TFG, TGM1, TGM3, THOC2, THOC6, THRAP3, TIA1,
TIAL1, TIMM44, TIMM50, TKT, TMC1, TMED10, TMEM160, TMOD3, TMPO, TNPO1, TNPO2, TNRC6B, TNRC6C, TOP1, TOPBP1, TP53, TPI1, TPP1, TPR, TRA2A, TRAF6, TRAP1, TRIM21, TRIM28, TRIM33,
TRIM41, TRIM45, TRIP11, TRIP13, TRPV4, TSLIG3A, TSN, TSR1, TSR2, TTBK2, TTN, TUBA1A, TUBA1C, TUBA3C, TUBA4A, TUBA8, TUBAL3, TUBB, TUBB1, TUBB2A, TUBB3, TUBB4A, TUBB4B, TUBB8, TUBGCP3,
TUFM, TUT4, TXN, U2AF1, U2AF2, U2SURP, UBA1, UBA2, UBA5, UBA52, UBA6, UBA7, UBB, UBC, UBE2L3, UBE3C, UBR5, UBXN1, UNC80, UPF1, UPF2, UQCRC2, USP15, VARS1, VAT1,
VCL, VCP, VDAC2, VIM, VPS35, VSIG8, VTN, WASHC5, WBP2, WDFY3, WDR11, WDR26, WDR41, WDR45B, WDR48, WDR5, WDR62, WDR77, XPNPEP3, XPO1, XPO4, XPO5, XPO7, XPOT, XRCC4,
XRCC5, XRCC6, XRN2, YAE1, YBX1, YBX3, YIPF1, YKT6, YLPM1, YTHDC2, YTHDF2, YWHAB, YWHAE, YWHAG, YWHAH, YWHAQ, YWHAZ, ZBTB33, ZC3H11A, ZC3H4, ZC3HAV1L, ZCCHC8, ZMAT5, ZMPSTE24, ZNF207,
ZNF326, ZNF510, ZNF638, ZNF768, ZNHIT6, ZRANB2, ZWILCH

Set: CTPS1
CTP synthase 1. This gene encodes an enzyme responsible for the catalytic conversion of UTP (uridine triphosphate) to CTP (cytidine triphospate). This reaction is an important step in the biosynthesis of phospholipids and nucleic acids. Activity of this proten is important in the immune system, and loss of function of this gene has been associated with immunodeficiency. Alternative splicing results in multiple transcript variants. [provided by RefSeq, Jul 2014] (NCBI Entrez Gene Database, 1503)
Link: http://www.ncbi.nlm.nih.gov/gene/1503
